Term: substance abuse
Species: Homo sapiens
Database: DISEASES (Jensen lab), knowledge channel; confidence from 1 to 5
Description: A substance-related disorder that involves a maladaptive pattern of substance use leading to significant impairment in functioning.
Identifier: DOID:302
Synonyms: substance abuses
Parent terms: is a substance-related disorder
Child terms with annotated genes: alcohol use disorder (15)

Genes annotated directly: confidence 5, MedlinePlus (15):
- SLC6A4 (solute carrier family 6 member 4)
- SLC6A3 (solute carrier family 6 member 3)
- CHRM2 (cholinergic receptor muscarinic 2)
- DRD2 (dopamine receptor D2)
- GABRA2 (gamma-aminobutyric acid type A receptor subunit alpha2)
- ALDH2 (aldehyde dehydrogenase 2 family member)
- ADH1B (alcohol dehydrogenase 1B (class I), beta polypeptide)
- ADH1C (alcohol dehydrogenase 1C (class I), gamma polypeptide)
- GABRG3 (gamma-aminobutyric acid type A receptor subunit gamma3)
- ADH4 (alcohol dehydrogenase 4 (class II), pi polypeptide)
- COMT (catechol-O-methyltransferase)
- TAS2R16 (taste 2 receptor member 16)
- HTR2A (5-hydroxytryptamine receptor 2A)
- DRD3 (dopamine receptor D3)
- OPRM1 (opioid receptor mu 1)
